DrugBank Drug Targets
Organism: Homo sapiens
Source: Harmonizome
Sets of proteins targeted by drugs by manual literature curation

N-[(1S)-2-AMINO-1-(2,4-DICHLOROBENZYL)ETHYL]-5-[2-(METHYLAMINO)PYRIMIDIN-4-YL]THIOPHENE-2-CARBOXAMIDE: PRKACA
2-[({2-[(1Z)-3-(DIMETHYLAMINO)PROP-1-ENYL]-4-FLUOROPHENYL}SULFONYL)AMINO]-5,6,7,8-TETRAHYDRONAPHTHALENE-1-CARBOXYLIC ACID: METAP2
3-{[(3-FLUORO-3'-METHOXYBIPHENYL-4-YL)AMINO]CARBONYL}THIOPHENE-2-CARBOXYLIC ACID: DHODH
1-Allyl-3-Butyl-8-(N-Acetyl-4-Aminobenzyl)-Xanthine: PCK1
alpha-D-Xylopyranose: LCT
  A D-xylopyranose that has formula C5H10O5. (Chemical Entities of Biological Interest Ontology, CHEBI_28518)
2-(1H-pyrrol-1-ylcarbonyl)benzene-1,3,5-triol: HSP90AA1
(2S)-4-(2,5-DIFLUOROPHENYL)-N-METHYL-2-PHENYL-N-PIPERIDIN-4-YL-2,5-DIHYDRO-1H-PYRROLE-1-CARBOXAMIDE: KIF11
  A pyrrolecarboxamide that has formula C23H25F2N3O. (Chemical Entities of Biological Interest Ontology, CHEBI_44138)
N-[(3z)-5-Tert-Butyl-2-Phenyl-1,2-Dihydro-3h-Pyrazol-3-Ylidene]-N'-(4-Chlorophenyl)Urea: MAPK14
N-{2-[4-(AMINOSULFONYL)PHENYL]ETHYL}ACETAMIDE: CA1, CA2
5-CYANO-N-(2,5-DIMETHOXYBENZYL)-6-ETHOXYPYRIDINE-2-CARBOXAMIDE: MAPK8, MAPK8IP1
Methacrylyl-Coenzyme A: ACAD8
2-Amino-3-Oxo-4-Sulfo-Butyric Acid: STS
3-(BUTYLSULPHONYL)-PROPANOIC ACID: TPI1
4-[4-(4-CHLORO-PHENOXY)-BENZENESULFONYLMETHYL]-TETRAHYDRO-PYRAN-4-CARBOXYLIC ACID HYDROXYAMIDE: MMP13
5-[4-(1-Carboxymethyl-2-Oxo-Propylcarbamoyl)-Benzylsulfamoyl]-2-Hydroxy-Benzoic Acid: CASP3
6-{4-[4-(4-CHLOROPHENYL)PIPERIDIN-4-YL]PHENYL}-9H-PURINE: PKIA, PRKACA
  A purine that has formula C22H20ClN5. (Chemical Entities of Biological Interest Ontology, CHEBI_47444)
1,3,5-BENZENETRICARBOXYLIC ACID: HBA1, HBB
5,8-Di-Amino-1,4-Dihydroxy-Anthraquinone: CSNK2A1
N-Carbamoyl-Alanine: PRDX2
(5R,6S,8S)-8-[3-(AMINOMETHYL)PHENYL]-6-HYDROXY-5-ISOPROPYL-3-OXO-1-PHENYL-2,7-DIOXA-4-AZA-6-PHOSPHANONAN-9-OIC ACID 6-OXIDE: CPB1
2-{4-[(2s)-2-[({[(1s)-1-Carboxy-2-Phenylethyl]Amino}Carbonyl)Amino]-3-Oxo-3-(Pentylamino)Propyl]Phenoxy}Malonic Acid: PTPN1
1-[1-(3-aminophenyl)-3-tert-butyl-1H-pyrazol-5-yl]-3-phenylurea: SRC
TRANS-2-(DIMETHYLPHENYLSILYL)-PIPERIDINE-N-OXIDE: IGHG1
(2S)-2-{3-[({[2-fluoro-4-(trifluoromethyl)phenyl]carbonyl}amino)methyl]-4-methoxybenzyl}butanoic acid: PPARD
Phosphoric Acid Mono-[3-Amino-5-(5-Methyl-2,4-Dioxo-3,4-Dihydro-2h-Pyrimidin-1-Yl)-Tetrahydro-Furan-2-Ylmethyl] Ester: DTYMK
2,4-Diamino-6-[N-(3',4',5'-Trimethoxybenzyl)-N-Methylamino]Pyrido[2,3-D]Pyrimidine: DHFR
Phosphothiophosphoric Acid-Adenylate Ester: PFKFB1, PMS2
4-[(3-BROMO-4-O-SULFAMOYLBENZYL)(4-CYANOPHENYL)AMINO]-4H-[1,2,4]-TRIAZOLE: CA2
N-Butyl Isocyanide: MB
N-{3-[5-(6-Amino-Purin-9-Yl)-3,4-Dihydroxy-Tetrahydro-Furan-2-Yl]-Allyl}-2,3-Dihydroxy-5-Nitro-Benzamide: COMT
  An adenosine that has formula C19H19N7O8. (Chemical Entities of Biological Interest Ontology, CHEBI_41491)
